Gene set: plasma membrane light-harvesting complex
Species: Homo sapiens
Database: Harmonizome dataset COMPARTMENTS Text-mining Protein Localization Evidence Scores
Description: A plasma membrane protein-pigment complex that may be closely or peripherally associated to photosynthetic reaction centers that participate in harvesting and transferring radiant energy to the reaction center. Examples of this complex are found in bacterial species. (Gene Ontology, GO_0030077)
Set type: cellular component
Association: protein-cellular component associations from automated text-mining of biomedical literature
Measurement: association by text-mining

Genes (42):
- PLOD1 (procollagen-lysine,2-oxoglutarate 5-dioxygenase 1)
- ARPP21 (cAMP regulated phosphoprotein 21)
- CYP26A1 (cytochrome P450 family 26 subfamily A member 1)
- SPX (spexin hormone)
- NME1-NME2 (NME1-NME2 readthrough)
- BFSP2 (beaded filament structural protein 2)
- NME2 (NME/NM23 nucleoside diphosphate kinase 2)
- AIP (AHR interacting HSP90 co-chaperone)
- LHPP (phospholysine phosphohistidine inorganic pyrophosphate phosphatase)
- NPDC1 (neural proliferation, differentiation and control 1)
- PGAP3 (post-GPI attachment to proteins phospholipase 3)
- CPA2 (carboxypeptidase A2)
- ALLC (allantoicase)
- TRIM10 (tripartite motif containing 10)
- CPA1 (carboxypeptidase A1)
- TRIM26 (tripartite motif containing 26)
- RBBP9 (RB binding protein 9, serine hydrolase)
- TRIM15 (tripartite motif containing 15)
- MGAM (maltase-glucoamylase)
- HACD3 (3-hydroxyacyl-CoA dehydratase 3)
- DNPH1 (2'-deoxynucleoside 5'-phosphate N-hydrolase 1)
- DCD (dermcidin)
- TXN (thioredoxin)
- RPL3 (ribosomal protein L3)
- CLPS (colipase)
- EFS (embryonal Fyn-associated substrate)
- CLEC3A (C-type lectin domain family 3 member A)
- CLEC2B (C-type lectin domain family 2 member B)
- CLEC10A (C-type lectin domain containing 10A)
- RNH1 (ribonuclease/angiogenin inhibitor 1)
- GZMM (granzyme M)
- GYPA (glycophorin A (MNS blood group))
- RAF1 (Raf-1 proto-oncogene, serine/threonine kinase)
- CARS1 (cysteinyl-tRNA synthetase 1)
- FBXO17 (F-box protein 17)
- SARS1 (seryl-tRNA synthetase 1)
- SRI (sorcin)
- UQCRFS1 (ubiquinol-cytochrome c reductase, Rieske iron-sulfur polypeptide 1)
- PORCN (porcupine O-acyltransferase)
- YME1L1 (YME1 like 1 ATPase)
- FUCA1 (alpha-L-fucosidase 1)
- OVGP1 (oviductal glycoprotein 1)
